# CCDC117

Organism: Homo sapiens
Source: Harmonizome dataset Pathway Commons Protein-Protein Interactions
Set type: interacting protein
Association: protein-protein associations from low-throughput or high-throughput protein-protein interaction data
Measurement: association by data aggregation

coiled-coil domain containing 117.  (NCBI Entrez Gene Database, 150275)

Genes (55):
AHSA1, AIP, BAG2, CACYBP, CALD1, CDC37, CDK11A, CEP97, CHORDC1, CHUK, CNOT6, CSNK1A1, DNAJB6, DYNC1H1, EFTUD2, ELAVL1, FKBP4, FKBP5, FLII, HSP90AA1, HSP90AB1, HSPA1B, HSPA8, IKBKG, MLF2,
MYLK2, NUDC, NUDCD3, PLCE1, POLR2E, PPP2R1A, PPP5C, PRPF8, PRR14L, PTGES3, RPAP3, SACK1H, SCRIB, SNRNP200, ST13, STIP1, STUB1, SUGT1, TAB1, TAB2, TFIP11, TMOD4, TOMM34, TTC4, TTC9C,
TUBA1A, UBC, UNC45A, URI1, USP19

Link: http://www.ncbi.nlm.nih.gov/gene/150275
